Endothelial cell, Thyroid, Thyroid Cancer
Homo sapiens, CellMarker 2.0

Cell Ontology: CL:0000115
Papers: Characterizing dedifferentiation of thyroid cancer by integrated analysis. Science advances 2021 (PMID 34321197)
Tissue: Thyroid
Condition: Thyroid Cancer

Marker genes (1):
- RAMP2 (receptor activity modifying protein 2): experiment (PMID 34321197)
